GO term: GMP synthase activity
Species: Xenopus tropicalis
Database: Gene Ontology annotations
Description: Catalysis of the reaction: ATP + XMP + NH4+ = AMP + diphosphate + GMP + 2H+.
Identifier: GO:0003921
Parent terms: is a ligase activity, forming carbon-nitrogen bonds; part of GMP synthase (glutamine-hydrolyzing) activity
Aspect: molecular function
Evidence codes: IBA biological aspect of ancestor; IEA electronic annotation

Genes annotated directly (1):
- gmps (guanine monophosphate synthase): enables, IEA; IBA
